familial renal glucosuria
Homo sapiens, Rat Genome Database disease ontology annotations

A renal glycosuria that has material basis in homozygous, compound heterozygous, or heterozygous mutation in the SLC5A2 gene on chromosome 16p11.2.

Identifier: DOID:0070613
Synonyms: familial renal glycosuria; FRG; hereditary renal glycosuria; SGLT2 deficiency; SLC5A2-RELATED CONDITION
Parent terms: is a autosomal dominant disease; is a autosomal recessive disease; is a renal glycosuria
Evidence codes: IAGP association of genotype and phenotype

Genes annotated directly (2):
- SLC5A2 (solute carrier family 5 member 2): IAGP from ClinVar; IAGP from OMIM; IAGP from ClinVar PMID:12436245; 7 more
- SLITRK2 (SLIT and NTRK like family member 2): IAGP from ClinVar PMID:25741868
